Psc (Posterior sex combs) (part 1 of 3)
Drosophila melanogaster, GTRD 18.06

Method: at least one ChIP-seq meta-cluster of the factor in the promoter, -1000 to +100 bp from the transcription start site

Bound genes (7084):
mys, Apoltp, Plap, CG14220, Gr97a, CG1671, Chmp1, eRF3, tRNA:Asp-GTC-1-5, 14-3-3zeta, CG7518, Ugalt, Galphao, FBgn0086047, Klp67A, Doa, GstT1, grau, raw, MFS10, CG31523, tRNA:iMet-CAT-1-4, RapGAP1, Lamtor4, del,
LysRS, CG8475, asRNA:CR43243, Fign, lncRNA:CR44805, mus301, snoRNA:Psi18S-525c, SREBP, lncRNA:CR46006, AspRS, Nedd4, CG34213, dachs, Uhg3, KP78a, tHMG2, Dp, CG10602, CG31908, lncRNA:CR44974, CG11052, mir-279, CG6650, noi, CG10947,
pdm3, HP4, Asap, CG1105, Ccdc85, CG4440, CG14445, Kdsr, AnxB11, Prps, CG15611, CR33221, CG4592, Ect3, myo, tRNA:Gly-TCC-1-3, kek4, CG10747, tej, CG14502, Prosalpha6, CG42361, Orai, tws, CG9988,
Mgat4a, VhaSFD, Camp, tRNA:Pro-TGG-1-4, eIF4G2, rush, INPP5E, Hmt4-20, lawc, CG4617, Arpc2, CG8547, pasi1, Bug22, scyl, CG14252, RpS29, CG7182, Msp300, lncRNA:CR44536, Duox, lncRNA:CR44552, slv, lncRNA:CR32773, mRpS29,
lncRNA:CR43830, tzn, Coa7, tRNA:Tyr-GTA-1-6, Uhg8, Ntmt, Cenp-C, e(r), CG13018, CG10948, CG8051, CG2790, Tnpo, sv, swm, tRNA:Ser-GCT-2-5, CG3862, Yod1, Sk2, HGTX, CG13560, CG11099, tRNA:Pro-AGG-1-2, PolQ, RfC3,
CG43867, CG6583, CG31098, CG8950, asrij, CG10444, CG12025, DCTN1-p150, CanB, Tbca, CG4186, salm, Ube4A, asRNA:CR45960, rols, RNaseX25, mud, tRNA:Gly-GCC-1-1, apolpp, Acsl, CG31717, CG32767, CG9667, CG1896, tsh,
CtsK1, Tudor-SN, CG32119, TfIIA-L, CG8180, tRNA:Val-CAC-2-4, gny, ste24a, Adat1, CG10098, CG5532, CG30467, CG7544, CG5805, tRNA:Phe-GAA-1-4, CG34203, park, Atg8a, CG14400, phyl, MESR4, pug, Ptth, U2A, Tsp42Ej,
elm, CG8740, CG11180, mir-2496, eIF4G1, lncRNA:CR33987, tRNA:Val-AAC-2-2, Klp10A, eEF1beta, r, CG9776, RpS14a, MED9, wun2, Mcm10, CG2006, OstDelta, Gsc, CG7255, Dsp1, CG8389, Ptp10D, Sytalpha, Shmt, ncd,
lncRNA:CR44733, CG14005, CG13148, mkg-p, lncRNA:CR44197, tRNA:Thr-AGT-1-7, CG10570, Zdhhc8, RpS10b, Antp, Rab6, CG15247, Notum, Prp18, Dtg, mrt, Pp2A-29B, tyn, Debcl, su(Hw), CG11362, asRNA:CR45142, asRNA:CR45121, CG17124, Prx6c,
CG2162, kst, botv, tRNA:His-GTG-2-1Psi, Picot, CG9536, APC10, lncRNA:CR44440, CG44194, bap, Lipt2, BORCS5, CG9555, twin, Sry-alpha, CG3529, Polr2L, lncRNA:CR44206, mir-303, mRpL54, Pop4, CG8728, CG34331, dsx-c73A, Ak3,
FBgn0259822, Larp4B, CG11030, CG11815, CG13907, CG7800, Psf3, CG17683, SP2353, CG1542, CkIalpha, IntS2, Arf6, CG6470, CG12121, CG13339, HnRNP-K, cuff, Rx, CG15118, MME1, lncRNA:CR44945, CG13751, SLC5A11, pon,
CG15877, Glys, CG3548, CG42502, snRNA:U1:21D, CG13024, CG9839, CG42450, Prosbeta1, sei, CG2691, CG42260, mRpS17, hebe, lncRNA:CR44809, cav, asRNA:CR45108, gdl-ORF39, galectin, mir-282, UQCR-14, CG13124, CG3815, lncRNA:CR42651, CG34183,
tRNA:Thr-CGT-1-3, CG8003, Rpn1, pho, CG32137, mt:ATPase6, Dis3, CG32107, PheRS-m, asRNA:CR45009, CG3408, CG6420, CG13667, Cap-H2, CG3770, CG13032, CG31673, NK7.1, Sox21b, CG8034, Trf2, wrapper, TH1, poe, Sas10,
Dp1, ReepB, CG17036, snoRNA:Psi28S-2179, Nup54, CG3505, me31B, CG14883, CG30427, side-V, Pde11, AP-1mu, inv, eEF1alpha1, Eb1, dgt5, CG4278, SNF4Agamma, mRpL51, CHES-1-like, CG3760, MED24, tRNA:Gly-TCC-2-2, Tcs3, CG32344,
DCTN5-p25, CG12728, Nsf2, CG12128, Bicra, Phf5a, RpL26, Taf11, Hrb98DE, CG7149, Spase25, Nnk, CG32276, CG9609, Dark, Rab21, RpS18, CG3437, CG31688, Amph, cana, Pgant9, pb, Proc, yem,
Teh1, CG13248, Cnx99A, Ufm1, ScsbetaA, CG30269, Cyp9f3, Rif1, snoRNA:nop5-x16-a, siz, CG34132, asRNA:CR44996, thoc6, tRNA:Gln-TTG-2-1, CG5199, CG3163, Coq6, CG42588, nab, Sobp, Act42A, a6, lncRNA:CR43496, lncRNA:CR45939, Bap55,
nord, FBgn0086080, sgl, Hr38, beat-IIb, Papss, lncRNA:CR45660, CG31441, Dbp73D, CG15082, opm, fand, mthl10, tRNA:Ile-AAT-1-5, bun, CG5235, CG43322, CG31898, SrpRbeta, mad2, mir-31a, cerv, Naxd, tum, Dcps,
CG7275, mir-9373, CG15922, lqfR, Dll, Ho, CG42671, Fuca, hrg, MTA1-like, brk, CG7332, tRNA:Arg-ACG-1-6, CycB, tRNA:Glu-CTC-3-4, CG4666, ced-6, Tis11, CG11961, pnr, CG4199, Tm1, Tmtc3, CG17712, flfl,
CG14693, Mbs, CG18178, Ppt2, mir-92a, FBgn0030294, Ulp1, Tmep, eIF4H1, mir-8, Cul4, gammaTub37C, CG15027, CG9875, CG14710, TpnC73F, CG4866, CG17660, fng, CG2915, CG12112, Ipk2, beg, CG5938, CG12279,
CG32536, Drat, CG31041, CG9902, tty, spen, Sardh, tRNA:Leu-CAA-2-3, CG3008, CG17019, lncRNA:CR45973, unc-5, lncRNA:CR46336, AGBE, Atet, larp, CG2225, Npc2b, Rpt5, tRNA:Pro-AGG-1-7, ATPsynC, CG17294, Sc2, CG9436, CG8004,
PCNA, unpg, snoRNA:Me28S-G3253, tRNA:Glu-CTC-3-1, CG14280, lncRNA:CR46085, AGO1, tRNA:Lys-CTT-1-9, CG11858, pds5, CG7997, CG8726, Ctl2, CG2202, lncRNA:CR43704, CG18508, Got2, CG1529, Rack1, Cht2, RpL13A, Asph, asRNA:CR42254, Acbp1, SppL,
CG6424, Usp39, chic, Sodh1, scramb1, ZC3H3, sncRNA:649, asRNA:CR44512, tbc, tbrd-2, Acadvl, CG4679, Alp9, Spn42Da, Ilp6, CG3253, Aldh, CG5021, CG14079, CG31810, tRNA:Val-CAC-2-6, Btnd, CG30379, CG43131, Prx6a,
lncRNA:CR43130, emp, CG9643, coro, sncRNA:CR43701, Nf-YC, CG12576, alt, CG17110, ppk17, zda, tRNA:Ala-CGC-1-3, CG34005, Hmbs, lncRNA:CR46229, mir-4978, CG42568, wcy, cathD, Pym, Tdg, Saf-B, CG10809, CG10011, mTerf3,
CG14965, lncRNA:CR44814, kon, srl, CG14879, mthl3, lncRNA:CR45378, Ranbp16, RpL36, en, jing, CG45088, FBgn0037636, Synd, Spase22-23, ND-MWFE, Atac2, Arp1, MnM, Tim17b1, Hrs, asRNA:CR43481, CG12065, Non3, tRNA:Asp-GTC-1-11,
CG11125, ATPCL, Taf1, CycB3, CG33017, sens, atms, Ldh, mldr, CG33658, lncRNA:roX1, CG32647, cg, Nap1, CG32554, lncRNA:CR43907, asRNA:CR45926, Ccm3, FBgn0036999, CG4751, lncRNA:CR46013, sturkopf, CG4709, et, lncRNA:CR44594,
pzg, tRNA:His-GTG-1-3, ph-d, CG31549, Cpes, CG4497, l(1)G0196, CG1812, ss, CG10898, SoxN, CG14253, Nct, Nup205, Tet, mfr, Kots, Lmx1a, Nxt1, lncRNA:CR45602, CG1416, CG14762, Gem2, Sh3beta, Ddc,
CG11370, AP-2mu, Pdp1, CG16863, tRNA:Gln-CTG-4-1, Nup44A, lncRNA:CR44032, SuUR, Naxe, CG8243, red, Spred, dmt, smal, Polr2I, CG11178, GatC, mRpL34, Tsp42El, CG6766, HUWE1, CG2865, Claspin, spz, CG31075,
CG15673, CG15387, CG32576, bark, sNPF-R, Ant2, lncRNA:CR44773, CG42561, CG4291, Cdk9, CG4267, dlg1, HIP, CG17233, CG2321, Smn, Ppox, CG9626, snoRNA:Psi18S-176, Ttd14, betaCOP, asRNA:CR44843, GluProRS, yip2, GstD3,
baz, lncRNA:CR45639, Taf12, UbcE2M, Usp1, CG2694, alpha-Est9, ECSIT, CG15756, CG12107, CG42673, vib, CG31776, ind, lncRNA:CR44232, Megf8, tRNA:Ala-AGC-2-1, tRNA:Ile-AAT-1-7, hlk, CG43245, olf413, CG5245, sob, CG6425, CG4293,
CG8388, CG17726, CG42542, CG5757, lncRNA:CR44986, sqz, CG11790, FBgn0264751, Gagr, CG7101, Or85a, Hus1-like, Ugt35A1, Spp, Gr63a, Nacalpha, RpS24, Mpc1, asRNA:CR44045, tal-1A, CG10435, lncRNA:CR45552, CG10265, lncRNA:CR42657, lap,
tRNA:Thr-TGT-2-2, CG13919, mir-4950, CG7215, tRNA:Glu-CTC-6-1Psi, sog, mRpL30, mir-4946, CG2841, Pgd, otp, l(2)05714, tRNA:Arg-ACG-1-9, Pitslre, CG11127, Usp10, CG7430, CG12929, CG3038, pav, FBgn0260388, bcn92, OdsH, CG8032, kuz,
croc, Nf1, CG31715, CRMP, phr, lncRNA:CR44511, CG4743, meso18E, lncRNA:CR32385, CG42747, CG1620, Bet1, p, CG8289, bif, rswl, sesB, Deaf1, CG6231, CG4594, Ahcy, CG13896, CG11134, FoxL1, CG13603,
lncRNA:CR45936, PRAS40, mRpS35, IFT52, Spps, squ, e(y)2, lncRNA:CR44691, CG18661, bin3, Pvf3, FBgn0003888, Spn42Dc, PIG-H, PTP-ER, CG17385, Cnot4, mspo, snoRNA:Psi18S-110, mib1, slo, CG7550, CG5611, RpL23A, Rift,
CG8777, JMJD7, CG30156, tRNA:Leu-CAA-2-2, fry, CG14043, CG13630, lncRNA:CR43126, Kdm2, CG31550, mir-9377, RhoBTB, Snx3, CG17648, RN-tre, Spt3, tRNA:Tyr-GTA-1-7, Vps2, Zip88E, Mettl14, Osi6, Br140, vri, sdk, CG9330,
Kyat, promL, asRNA:CR46082, Gorab, Sps1, sNPF, AMPKalpha, Uhg2, Dgat2, CG1888, Ku80, l(3)72Dn, Zfrp8, Tspo, CG17327, Tim23, dgt1, PQBP1, tRNA:Asp-GTC-3-1, Afg3l2, CG5112, htl, CG3663, Actn3, lncRNA:CR44281,
CG14610, Chsy, RpLP2, vn, regucalcin, Cox17, HisRS, dally, snoRNA:Me28S-C2645b, Atat, CG1265, CG13229, sano, Orcokinin, CG5003, Gyc76C, nAChRalpha7, Ptp99A, Cpr47Ec, serp, CG14966, CG11357, dlp, asRNA:CR44907, Ykt6,
Agps, CG12402, cib, Cyp6a8, Asciz, Fs(2)Ket, Art7, CG5653, CG1750, GstT2, CG32772, pain, CG1275, Cadps, mrj, lncRNA:CR45433, DUBAI, Pop2, dock, CG32425, kn, CG14440, ida, Sec24AB, CG42813,
Nca, Vha100-1, Clic, Tim17b, asRNA:CR43786, Su(z)12, cwo, lncRNA:CR44685, Cont, CG33307, chas, Karybeta3, lncRNA:Hsromega, Vps26, CG14561, asRNA:CR43933, eIF2Bepsilon, Sgt1, Rassf, wnd, spn-D, Ythdf, CG12567, CG15514, Mgat3,
Dph5, tRNA:Lys-CTT-1-13, RpS7, dpr2, GstO1, CG15533, QIL1, Spc25, Ada, CG14566, mgl, Fit2, CG4627, CycT, PIG-N, CG14186, CG34208, HIPP1, TRAM, Sec61alpha, Taf2, CG34200, ATPsynG, CG18568, tRNA:Pro-CGG-2-2,
CG14183, Arpc3B, CG3594, nanos, PolD1, tra, CG8298, gdl, Snap29, feo, E(spl)m2-BFM, CG9166, lncRNA:CR45277, PPP4R2r, lncRNA:CR45582, CG8314, lncRNA:CR45187, CG30289, CG1582, CG12395, fipi, Sbat, CG31637, ari-1, tRNA:Glu-CTC-3-7,
CdGAPr, mir-2493, Cyp9c1, vig, tRNA:Pro-AGG-1-4, CG1677, CR43158, CG6656, CG2233, daed, ken, CG31211, RYBP, Egfr, agt, Corin, CG11560, CG32182, CG34404, fzr2, MED27, Elp6, CG6962, CG32075, FBgn0265193,
CG14207, puc, ERR, Task6, CG33169, U3-55K, Cdc6, smp-30, Hmgcr, CG45089, mir-4955, Phae1, hyx, PIG-Z, pad, Dip-B, CG30428, pita, lncRNA:CR43650, snoRNA:gcl-a, Tango2, CG33463, dgo, CG18766, Mau2,
CG31875, Graf, AnxB10, put, lncRNA:CR44728, CG10019, CG7632, CG3764, rl, lncRNA:CR46148, Arp3, Arv1, Ercc1, CG14478, Keap1, Tsp86D, gukh, lncRNA:CR44285, ball, CG5114, Opbp, CG4022, CG30159, tai, EloB,
CG7227, Agpat4, Sdb, lncRNA:CR44977, asRNA:CR44381, CG14650, CG8834, spi, FBgn0039450, CG11151, lncRNA:CR44096, asRNA:CR45892, AMPdeam, CG34199, gsb, CG4364, CG1636, TrpRS, lwr, enok, lncRNA:CR43498, CG9662, CG2747, snoRNA:Me28S-C3227b, Gycalpha99B,
CG43116, MED20, Arl1, mir-4942, Elp4, hay, akirin, CG45069, lncRNA:CR31840, asRNA:CR44367, CG32214, CG9705, lmgA, Cyp6a16, stan, CG15536, CG11755, Tig, Caf1-180, gcm, shtd, CG13003, CG31220, a10, mnb,
CG46310, lok, DnaJ-H, Ptp69D, Sirup, WRNexo, CG15824, lncRNA:CR45530, CG3091, snoRNA:Me28S-A2486, ArgRS-m, pigeon, Snapin, CG5455, aft, l(3)04053, ttk, CG10353, FBgn0265191, CG30100, Ank2, Usp2, Hat1, CG11777, inc,
Hen1, Ts, Parp1, Slc45-1, tef, Prp3, pst, Csk, CG6163, CG2126, Syx1A, Maf1, nst, CG8142, CG42556, p47, Rab30, Uba4, St3, tRNA:Ala-TGC-2-1, CG7914, CG14662, Smyd4-3, CG32320, CG7655,
lncRNA:CR45637, lncRNA:CR44740, CG8468, lncRNA:CR46337, CG17065, upSET, CG13016, CG10321, Efa6, Brd8, alpha-Catr, Rab27, lncRNA:CR44749, CG1965, CG6724, CG13954, CG13086, ca, beta4GalT7, CG7920, lncRNA:CR43808, CG16972, Pfdn1, RpL36A, CG3847,
CG5500, CG14757, FBgn0028336, Raf, FBgn0039177, CG14795, snoRNA:Psi28S-2949, CG31759, Gel, CG15312, CG3698, Sec8, wdb, CG9114, Hr3, CG11504, ABCB7, lncRNA:CR45267, CG34353, GstE11, CG15073, Galphai, Rap1, CG6345, Letm1,
CG3021, CG13893, CG10465, CG5390, sip1, crol, side-IV, CG12974, U4-U6-60K, CG4036, CG7369, RpL38, dre4, ems, Exn, Task7, or, btd, CG1146, mri, PAN3, CG11248, CG12863, snRNA:U5:63BC, fliI,
Alg3, CG10343, dgt3, Cdk4, Dus4, CR44079, Rpt2, garz, kni, S6KL, mask, Hsc70-4, P5cr, ari-2, CadN, Awh, yki, asRNA:CR45789, snoRNA:M, dmrt93B, asRNA:CR45175, tRNA:Phe-GAA-1-6, sca, asRNA:CR44989, CG10165,
Gbs-76A, Wnt5, Mettl3, mge, Nhe3, CG43326, Son, Gpo1, Bka, ubl, Bub1, CG7137, CG7900, MED6, Pat1, mir-190, orb2, br, tRNA:Val-TAC-1-2, snRNA:U4:39B, Tsp97E, CG1640, senju, CG9933, Rubicon,
XNP, Rbf2, btn, Usp12-46, Vha16-5, FBgn0040237, Swim, Nse1, RpL3, kek1, CG17570, snoRNA:291, cype, viaf, CG7382, tRNA:Asp-GTC-1-4, asf1, pk, prage, CG18128, CG3744, Nplp1, CG6695, Ak1, snoRNA:SC35-b,
mew, Glyp, Nup37, PGRP-LA, shams, chinmo, Pp2B-14D, mbl, msk, CG31516, Coq2, Rac2, exu, Gclc, tnc, trh, kkv, Muc68D, Tsp5D, Mcr, Smyd4-4, aru, Fib, Ten-m, CG1951,
CG10195, CG12078, gish, CG42554, CG32037, CG13531, RanBPM, CG12560, CenG1A, CG13430, tRNA:Val-CAC-2-1, mir-4977, vers, CG34398, disco, Tre1, CG31743, tRNA:Arg-ACG-1-7, mRpS11, sncRNA:838, mir-2491, CG13001, Amacr, Acsx1R, glu,
Rbp6, Sas-6, CG42340, snoRNA:Me28S-U1848, FBgn0086031, sprt, CG31121, Rgl, ERp60, Pisd, lncRNA:CR45609, Hsp27, nAChRbeta3, CG9815, ssh, Oct-TyrR, CG1785, CG31678, Cka, NELF-B, sncRNA:641, Cdc27, lz, Bruce, FBgn0052226,
sle, yps, CG13228, toc, CG14324, alpha-Man-Ib, exex, Pvf1, CG17625, tRNA:Asn-GTT-1-10, CG4970, FBgn0267040, lncRNA:CR45567, foxo, HP1D3csd, CG10581, CG5577, CG34325, Rab32, CG32022, lncRNA:CR44177, Rpt6R, EMC6, alpha-Cat, Mthfs,
eRF1, CG7483, CG31522, Pyroxd1, Alp1, stv, Ctns, MESR3, AQP, CG17568, CG17754, eIF3f1, FBgn0261381, Sac1, Vlet, l(3)76BDm, Tango6, snRNP-U1-70K, GstE8, Tom20, PolG2, CG10864, CG8569, PIG-T, CG1233,
CG13117, CG2972, lbk, Zcchc7, Dg, FBgn0036998, tRNA:Val-AAC-2-1, CR43142, CG15117, Eglp4, dnt, CG17896, Nelf-A, CG44325, Tgs1, CG32512, spag, Tes, lncRNA:CR44917, CG4896, CG9084, Rrp5, lncRNA:CR44661, Hip14, lncRNA:CR34335,
lncRNA:CR45631, CG14312, Alms1a, EloA, mora, asRNA:CR43609, CG43078, tRNA:Cys-GCA-1-4, CG9386, CG32537, ec, CG5554, PIG-Wa, cher, Mfe2, Nup75, tRNA:His-GTG-1-2, Git, jigr1, CG9062, tRNA:Lys-TTT-1-1, lncRNA:CR15061, luna, lncRNA:CR45693, CstF50,
teq, CG3631, Atg2, CG17841, Rho1, lncRNA:CR44545, CG7133, CG6330, CG13690, Prim2, PolH, ppk29, CG11263, GstO3, Irp-1B, tRNA:Ile-AAT-1-6, CG32428, bs, Aef1, CG31038, yellow-f2, CG10232, asRNA:CR45479, chm, emc,
aurA, CG14195, tal-AA, CG17002, eya, Rpn9, Frl, e(y)2b, trbd, CG34126, mt:ATPase8, Cht11, Pur-alpha, CG15096, Fkbp14, RhoGEF3, NetA, ATP8B, Marf, Ir76a, CG6426, l(3)07882, CG10274, hoe1, tRNA:Arg-TCT-1-1,
CG45544, Nup50, CG1792, ND-SGDH, wgn, dgt6, Strip, veli, CG15211, SERCA, CG1622, Aos1, lncRNA:CR45363, HSPC300, CG32071, ftz-f1, CG43367, Syx18, ACC, CG6023, TTLL12, Gpdh1, CG32313, Trmt112, Vang,
CG34164, plu, Tango14, CG3397, tRNA:Glu-CTC-3-8, mira, tRNA:Gln-CTG-2-2, p38b, tRNA:Ala-AGC-2-10, snoRNA:Psi28S-1180, dimm, psq, Rat1, Oga, CCHa2, Tpc1, dwg, Pgk, tHMG1, CG10026, Fie, Fur1, Tob, Smr, orion,
Taz, Hacd1, RhoGAP16F, FBgn0261014, cact, sni, tRNA:Ile-AAT-1-1, rhea, Egfrap, Nrg, MAPk-Ak2, Lon, Fsn, cup, PolI, CG9346, wupA, CG4928, Hmu, Sur-8, sals, Vsx1, NAT1, trem, CG4281,
CG7879, vg, fax, Frq2, Tpt, Nup133, QC, Syx13, Ubc2, Cen, Oseg1, Npl4, CG13085, Ucp4A, ATPsynO, Fer2LCH, Alg1, lncRNA:CR45237, fy, tRNA:Gly-TCC-1-1, CG9945, Nna1, TfIIEalpha, opa, Pak,
CG9344, FLASH, lncRNA:CR44522, Nep2, PolD3, DCTN6-p27, Cpr60D, DhpD, Trc8, FBgn0058178, CG5973, Rab5, CG31381, CG13894, shf, sds22, CG33474, mir-34, Kcmf1, alpha-Spec, vls, asRNA:bsAS, lncRNA:CR45018, CG15141, UbcE2H,
CG12698, FBgn0014002, CG13868, Tango5, sqh, Tmtc4, Mppe, CG14810, CG11353, norpA, Art8, Lnpk, lncRNA:CR46004, Tsen34, snoRNA:Psi18S-301, CG14223, PIG-C, robo1, Secp43, Upf2, qkr58E-2, Sry-delta, lncRNA:CR43837, udd, bmm,
tRNA:Leu-CAG-1-5, CG44774, swa, CG30091, BOD1, Cp190, lncRNA:CR44172, CG8379, Srp14, CG3061, CG2811, His2A:CG33865, stl, LManI, RpS21, mir-4974, mir-308, PIG-B, lncRNA:CR42549, Argp, mib2, Spase12, drongo, Dmtn, Xxylt,
CG46306, CG10376, CG15814, Prx3, CG5704, mir-2a-1, RpL17, tRNA:Lys-CTT-1-12, jp, gcm2, RpL7A, trol, prtp, Jheh2, Ino80, sip3, CG8067, CG11679, CIAPIN1, Fam92, FBgn0037010, drd, FBgn0037645, PDCD-5, CG15097,
lncRNA:CR45361, Ube4B, CG3552, rg, mTor, krimp, X11Lbeta, kcc, CG15208, CG30496, CG13807, Tsc1, Pgm1, CG10338, CG14322, Rnf11, CCHa1-R, fd102C, CG7530, bam, tRNA:Glu-TTC-1-1, lin, CG6153, ldd, CG15042,
tal-2A, CG13806, CG31798, CG4502, Mnt, tRNA:Leu-CAG-1-2, CG15517, CG5986, FBgn0050456, COX7A, lncRNA:CR45354, Imp, CG5104, ND-ASHI, lncRNA:CR45914, CR43671, CG31436, CG5953, srw, Wwox, Nmda1, ApepP, RpL28, tin, Ge-1,
Uck, Nup43, mthl2, Syn2, numb, Idh3g, CG8478, Tasp1, RpS27A, Cad86C, Mgat1, MBD-R2, YL-1, CG45086, Ziz, Vha13, Mon1, bora, rump, mRF1, Ltn1, Sema1a, PICK1, SecS, CG8908,
wdp, dia, Bet5, CG33228, lncRNA:CR44553, lncRNA:CR44739, Gcn2, Arf1, CG9281, galla-2, stj, CG1492, Prp16, ImpL2, CG6287, lncRNA:TS16, shot, Aldh7A1, dnc, l(2)03659, SclB, Bap170, PCNA2, Paf-AHalpha, CG1532,
CG11537, CG13692, lncRNA:CR44895, gus, hpRNA:CR18854, CG8861, CalpA, AOX3, snoRNA:2R:9445410, CG11601, asRNA:CR45135, cpa, lncRNA:CR45375, CAH8, tRNA:Thr-AGT-1-2, hry, Ada2b, mal, Atg18a, klg, CG9360, l(1)G0289, Srrm1, CG5913, CG42694,
tgo, snoRNA:Psi28S-2562, EMC4, CG42391, DCAF12, Mps1, grh, Hexo2, CG14450, Mkk4, CG17778, nAChRalpha3, dsx, CG4174, Grx3, tRNA:Gly-GCC-1-5, P5CDh1, tRNA:Glu-CTC-3-5, Prosalpha3, CG30001, CG45085, whd, lncRNA:CR45400, Kebab, lncRNA:CR44865,
CSN1b, Smyd5, tRNA:Thr-TGT-2-4, Utx, Cln7, Ppa, CG8839, comm, RpL27, CG9175, CG8568, mir-305, TSG101, CG33116, CG43342, RpL7-like, CG8671, unc-104, esn, tRNA:Tyr-GTA-1-4, RhoGAP19D, FBgn0035707, CG44088, ClC-c, dan,
pps, Irbp, CG9003, CG31729, Rpn6, Aatf, Scr, bin, CG13123, Slbp, CG13994, Oda, Hsc70-3, tok, Pgant35A, Pkc98E, Usp15-31, CG3829, Ilp8, Pvf2, Dh44-R2, CG12075, Sik2, upd3, Bcs1,
lncRNA:CR44068, Exo70, Creld, tRNA:Lys-CTT-2-1Psi, stumps, zuc, Ir48c, PolA1, Mondo, Coprox, Pomp, CG17328, htk, stet, fs(1)Yb, HEATR2, LSm1, asRNA:CR44115, M7BP, CG9008, tRNA:Val-AAC-2-4, fbp, lmgB, CG6465, CG15914,
Ir87a, spir, Cdc14, Hel89B, tRNA:Glu-CTC-2-1, snRNP-U1-C, atos, pot, UQCR-C2, Sms, Atg9, GlnRS, CG42488, CG10931, CG14995, dati, H2.0, Su(var)3-7, Rpp14a, spoon, CG44006, Lasp, Or88a, mars, tal-3A,
CG46304, CG5273, CG7565, Capr, mthl9, CG15093, CG11857, CG11771, dod, lola, U2af38, CG13220, 14-3-3epsilon, sp3, tRNA:Leu-CAG-1-1, CG18528, CG5886, Isha, mRpS30, Galphaq, CG31800, CG5849, CG5335, Prp6, RpS4,
lncRNA:CR45564, thr, SLIRP1, Gr94a, tRNA:iMet-CAT-1-3, CG3587, Mms19, CG13575, COX6B, GNBP3, Caf1-55, CG42326, svp, tRNA:Gly-GCC-1-2, lncRNA:CR43431, Plekhm1, HisCl1, elfless, l(2)gl, RpL32, CR33319, Desat1, PKD, frj, Men,
CG8414, REPTOR, Ca-alpha1T, kra, row, tRNA:Leu-TAG-1-1, SkpB, asRNA:CR45895, Rpt4, lncRNA:CR44133, Vsx2, asRNA:CR43469, Tbce, CG12056, loaf, RpL23, Bub3, mld, CG30105, CG9302, B52, CG32032, Idgf6, Vml, CG10492,
lncRNA:CR44544, CG3500, twz, spartin, GAPcenA, CG12617, CG10209, mthl7, CG31808, CG6700, CG7025, CG12868, FBgn0036660, Tsp42Ee, Septin4, Nadk1a, CG12713, uzip, Sras, CrebB, tRNA:iMet-CAT-1-1, barr, sktl, CG3168, waw,
CG13949, dmpd, mir-9384, tRNA:Lys-CTT-1-6, asRNA:CR46194, CG4572, CG1927, CG7564, Sirt7, Tmf, CG34021, tRNA:Ala-AGC-2-3, ninaG, SelG, Src64B, CG5033, Dcr-2, RpL18A, CG33493, rau, Su(fu), MFS3, Rpe, Rbpn-5, Prosalpha7,
pippin, step, Ravus, Fdx1, CG15443, mir-4912, Dhc64C, Reg-5, grsm, CG33144, Appl, CG34457, Mcm2, CG10527, bonsai, Ets96B, Mapmodulin, mir-9374, Cubn2, mIF2, CG8545, CG3556, CG16865, CG2260, S2P,
CG1092, Nemp, cn, sbb, CG13101, Prx5, Ppcs, Rpn10, Epp, Sec13, sm, CG18659, Adgf-B, snoRNA:Or-CD8, CG14860, asl, Ddr, CG45101, TMEM216, S, CtsL1, lncRNA:CR45568, Hsp26, CG11456, CG33096,
Dhit, CG4806, ogre, lncRNA:CR42862, Sec61beta, nudC, tRNA:Asn-GTT-1-3, cos, peb, nsl1, tRNA:Gly-TCC-1-2, CG12093, tRNA:Gln-CTG-1-1, Zw, CG6282, AP-2sigma, CG4554, mago, Alg9, nsr, Uhg4, NKAIN, CG14545, Pka-R1, Sps2,
Spn, GatA, lncRNA:CR44727, Fdh, wb, pll, CG5445, asRNA:CR46070, Dap160, CG10151, nmd, Su(H), daw, Su(var)2-HP2, TAF1B, CG11586, osi, pxb, TM9SF3, stx, mir-982, Apc, shn, asRNA:CR43864, CG13689,
Vha14-1, cv-d, CG31021, Mur11Da, tRNA:Trp-CCA-2-5, Csl4, CAHbeta, c12.1, M6, nod, snoRNA:Or-aca5, CG3032, CG8079, alphaTub84B, Timp, CG32813, tRNA:Val-AAC-1-1, alphaTub84D, CG5498, Asx, CG42336, wit, da, sowah, JMJD4,
Irp-1A, POLDIP2, Acat2, snoRNA:Me18S-G1620, Rab23, CG4069, car, cv-2, lilli, snoRNA:Psi28S-2622, CG33217, CR30374, CG30196, CG33958, CG4678, pnut, koi, SMC2, Usp47, CG10431, CG13284, ACXD, ath, FBgn0260441, l(2)k10201,
CG17068, lncRNA:iab8, CG17544, Prosbeta5R2, Ask1, FBgn0029899, CG4914, mRpS34, blow, t-Grip84, Ythdc1, Hacl, Abi, elB, ro, lncRNA:CR43644, Trm7-32, CG1307, Pura, Sema1b, eIF3b, MED19, CG34408, Nf-YA, CG43954,
epsilonCOP, CG2247, D19B, Boot, CysRS, IFT43, Tep2, Rab2, e, snoRNA:Me28S-U2134b, CG7166, Cul2, Gos28, CG14696, lncRNA:CR44868, CG1571, CG2889, Gapdh2, a, Wdr62, Vrp1, Ptpa, Obp49a, elg1, Inx6,
CG15160, Hacd2, pico, CG17493, CG9922, TfIIFalpha, AcCoAS, CG7706, CG13917, nito, asun, betaTub56D, mRpL37, Zasp52, RhoGDI, Vps16B, CG4829, lncRNA:CR43765, Dbp80, Abcd3, CG8155, Mul1, spirit, acs, EndoGI,
retm, Mlf, aurB, p130CAS, Ccp84Ag, PNUTS, CG17490, CG3732, wg, PGAP1, CG13926, CG10283, CG7071, SamDC, Tom, PXo, AANATL7, Nup62, lncRNA:CR44619, fs(1)h, Ogdh, CG31229, CG7049, Ugt35D1, CG43229
